# alpha-(1->3)-fucosyltransferase activity

Organism: Bos taurus
Source: Gene Ontology annotations
Aspect: molecular function
Evidence codes: IBA biological aspect of ancestor; IDA direct assay; IEA electronic annotation; ISS sequence or structural similarity

Catalysis of the transfer of an L-fucosyl group from GDP-beta-L-fucose to an acceptor molecule to form an alpha-(1->3) linkage.

Genes annotated directly (5):
- FUT4 (fucosyltransferase 4): enables, IEA; ISS
- FUT7 (fucosyltransferase 7): enables, IDA PMID:22909383
- FUT9 (fucosyltransferase 9): enables, IEA; ISS
- POFUT3 (protein O-fucosyltransferase 3): enables, IEA; IBA
- POFUT4 (protein O-fucosyltransferase 4): enables, IEA

Further genes annotated to more specific terms (1):
FUT6

Identifier: GO:0046920
Synonyms: alpha(1,3)-fucosyltransferase activity; alpha-(1,3)-fucosyltransferase activity; alpha-1,3-fucosyltransferase activity
Parent terms: is a fucosyltransferase activity
Child terms with annotated genes: 4-galactosyl-N-acetylglucosaminide 3-alpha-L-fucosyltransferase activity (4)
